Organism: Homo sapiens
Source: miEAA, miRWalk GO mature

microRNAs (166):
hsa-miR-1285-3p, hsa-miR-107, hsa-miR-215-5p, hsa-let-7c-5p, hsa-miR-1-3p, hsa-miR-760, hsa-miR-503-5p, hsa-miR-612, hsa-miR-183-5p, hsa-miR-222-3p, hsa-miR-657, hsa-miR-572, hsa-let-7b-5p, hsa-miR-146b-5p, hsa-miR-1260b, hsa-miR-185-5p, hsa-miR-885-5p, hsa-miR-15a-5p, hsa-miR-519d-3p, hsa-miR-23b-3p, hsa-miR-520b-3p, hsa-miR-331-3p, hsa-miR-1287-5p, hsa-miR-92a-1-5p, hsa-miR-519e-3p,
hsa-miR-505-5p, hsa-miR-181b-5p, hsa-miR-125a-5p, hsa-miR-18a-3p, hsa-miR-151a-5p, hsa-miR-129-5p, hsa-miR-324-3p, hsa-miR-744-5p, hsa-miR-185-3p, hsa-miR-605-5p, hsa-miR-192-5p, hsa-miR-150-5p, hsa-miR-320b, hsa-miR-485-5p, hsa-miR-16-5p, hsa-miR-340-5p, hsa-miR-1229-3p, hsa-miR-25-3p, hsa-miR-193b-3p, hsa-miR-30e-5p, hsa-miR-375-3p, hsa-miR-181a-5p, hsa-miR-129-2-3p, hsa-miR-103a-3p, hsa-miR-519b-3p,
hsa-miR-324-5p, hsa-miR-423-3p, hsa-miR-26b-5p, hsa-miR-376a-3p, hsa-miR-30c-5p, hsa-miR-138-5p, hsa-miR-877-3p, hsa-miR-1236-3p, hsa-miR-372-3p, hsa-miR-421, hsa-miR-298, hsa-miR-93-5p, hsa-miR-615-3p, hsa-miR-27a-3p, hsa-miR-31-3p, hsa-miR-219a-5p, hsa-miR-484, hsa-miR-425-5p, hsa-miR-143-3p, hsa-miR-380-5p, hsa-miR-3929, hsa-miR-346, hsa-miR-17-5p, hsa-miR-214-3p, hsa-miR-92a-3p,
hsa-miR-515-3p, hsa-miR-96-5p, hsa-miR-20b-5p, hsa-let-7e-5p, hsa-miR-196a-5p, hsa-miR-34a-5p, hsa-miR-639, hsa-miR-98-5p, hsa-miR-10a-5p, hsa-miR-320a-3p, hsa-miR-30a-5p, hsa-miR-145-5p, hsa-miR-335-5p, hsa-miR-28-5p, hsa-miR-769-5p, hsa-miR-1180-3p, hsa-miR-125b-5p, hsa-miR-342-5p, hsa-miR-99a-5p, hsa-miR-10b-5p, hsa-miR-520a-3p, hsa-miR-18a-5p, hsa-miR-296-3p, hsa-miR-221-3p, hsa-miR-148a-3p,
hsa-miR-106a-5p, hsa-miR-186-5p, hsa-miR-24-3p, hsa-miR-940, hsa-miR-504-5p, hsa-miR-204-5p, hsa-miR-7-5p, hsa-miR-302d-3p, hsa-miR-26a-5p, hsa-miR-18b-5p, hsa-miR-30b-5p, hsa-miR-101-3p, hsa-miR-30d-5p, hsa-miR-20a-5p, hsa-let-7a-5p, hsa-miR-23a-3p, hsa-miR-15b-5p, hsa-miR-200a-3p, hsa-miR-378a-5p, hsa-miR-345-5p, hsa-miR-132-3p, hsa-miR-130b-3p, hsa-miR-608, hsa-miR-378a-3p, hsa-miR-19b-3p,
hsa-miR-3144-3p, hsa-miR-374a-5p, hsa-miR-148b-5p, hsa-miR-654-3p, hsa-miR-29c-3p, hsa-miR-299-5p, hsa-miR-124-3p, hsa-let-7f-5p, hsa-miR-32-5p, hsa-miR-208a-3p, hsa-miR-21-5p, hsa-miR-182-5p, hsa-miR-520h, hsa-miR-151a-3p, hsa-miR-100-5p, hsa-miR-106b-5p, hsa-miR-142-3p, hsa-miR-155-5p, hsa-miR-146a-5p, hsa-miR-363-3p, hsa-miR-191-5p, hsa-miR-149-5p, hsa-miR-423-5p, hsa-miR-454-3p, hsa-miR-519a-3p,
hsa-miR-302a-3p, hsa-miR-877-5p, hsa-miR-208b-3p, hsa-miR-1303, hsa-miR-190a-5p, hsa-miR-361-5p, hsa-miR-92b-3p, hsa-miR-101-5p, hsa-miR-93-3p, hsa-miR-122-5p, hsa-miR-519c-3p, hsa-miR-1226-3p, hsa-miR-942-5p, hsa-miR-296-5p, hsa-miR-769-3p, hsa-miR-218-5p

microRNA set: GO0006977 dna damage response signal transduction by p53 class mediator resulting in cell cycle arrest
